Organism: Caenorhabditis elegans
Source: Gene Ontology annotations
Aspect: biological process
Evidence codes: IDA direct assay; IEA electronic annotation

Genes annotated directly (2):
- F09E5.3 (Putative deoxyribose-phosphate aldolase): involved in, IEA
- sahd-1 (Deoxynucleoside triphosphate triphosphohydrolase sahd-1): involved in, IDA PMID:37567474

GO term: deoxyribonucleotide catabolic process
The chemical reactions and pathways resulting in the breakdown of a deoxyribonucleotide, a compound consisting of deoxyribonucleoside (a base linked to a deoxyribose sugar) esterified with a phosphate group at either the 3' or 5'-hydroxyl group of the sugar.
Identifier: GO:0009264
Synonyms: deoxyribonucleotide breakdown; deoxyribonucleotide catabolism; deoxyribonucleotide degradation
Parent terms: is a catabolic process; is a deoxyribonucleotide metabolic process
